# Betazole Action Pathway

Organism: Homo sapiens
Source: PathWhiz, Enrichment Map gene sets

Genes (10):
- CCKBR (cholecystokinin B receptor)
- CHRM3 (cholinergic receptor muscarinic 3)
- ATP4B (ATPase H+/K+ transporting subunit beta)
- HRH2 (histamine receptor H2)
- SSTR4 (somatostatin receptor 4)
- SST (somatostatin)
- ATP4A (ATPase H+/K+ transporting subunit alpha)
- GAST (gastrin)
- CA1 (carbonic anhydrase 1)
- CLIC2 (CLIC family member 2)

Identifier: PW000713
